# ZNF837 (zinc finger protein 837)

Organism: Homo sapiens
Source: ChEA3 tissue library, breast
Content: genes co-expressed with the factor in samples of this tissue

Co-expressed genes (300):
IRF2BP1, RPUSD1, SPATA2L, ZNF205, PPP1R37, STK11, TAF6L, FBXL19, ZNF282, PWWP2B, ZNF653, FIZ1, PAK4, VPS51, FKBP8, ZNF768, LRWD1, PEX10, GNB2, BRF1, ZNF865, MAP3K11, ZFPM1, TAF6, FBXW5,
RABL6, RNF31, TRIM28, CTU2, RHBDD2, ISOC2, DNPEP, CHMP1A, RBBP8NL, WDR24, MACROD1, ZNF787, TBC1D10B, DCAF15, TELO2, CENPB, BTBD2, PFKL, ZNF213, SLC25A10, SAMD1, ZNF628, WBP1, PIAS4, SLC25A1,
FAM234A, OBSL1, PPP2R1A, ZBTB45, RAB40C, ATG4D, XRCC3, RABEP2, TARBP2, CAMSAP3, FASTK, AGAP3, SCAF1, ZNF784, POLRMT, SIX5, LRP3, PTOV1, ZNF524, TSC22D4, FAAP100, MAZ, TBL3, ZNF579, DDX49,
COPE, CFAP410, CTBP1, MYG1, PACS2, PIGQ, CACFD1, SSBP4, RHOT2, ARMC5, MPND, FZR1, OGFR, ZNF324, CNNM3, DYNC2I2, ZNF48, MED16, UBALD1, SLC2A4RG, SH3GLB2, STRN4, AMDHD2, FBRSL1, PGAP6,
INTS1, ITPK1, MRPL41, NPDC1, MXD4, DGKZ, ZFYVE28, BCAT2, GPSM1, NPEPL1, DRC4, MTA1, MIB2, MED25, SF3A2, SNAPC4, OXLD1, TRMT61A, ZNF777, PPP1R16A, ANAPC2, PTPA, C8orf82, NAA60, PELP1,
PPP1R26, KCTD13, NELFB, MPG, EHMT2, HMG20B, PLEKHH3, HSF1, SCRIB, ACTR1B, ZNF497, LDOC1, ABHD16B, PAGR1, MCRS1, RCE1, RHBDF1, NUDT18, GAA, ROGDI, LMF1, PNKP, MCRIP2, GPS1, ZNF444,
BOLA1, CRIP2, PPP4C, SLC33A2, TMEM121, FNDC10, DBNDD1, DUS1L, REPIN1, LRCH4, PPP1R12C, SPPL2B, SPNS1, IRX3, PAXX, SLC4A2, ZNF446, ZNF646, ABHD17A, TAF1C, FLYWCH2, SIRT6, WDR6, GNA11, SEMA6C,
PPAN-P2RY11, TP53I13, ALDH16A1, THOC6, ZNF467, RAB11FIP3, EPN1, ZER1, CPTP, ZNF316, AKT1, MAP1S, HAGHL, TMEM250, TCF3, ANTKMT, PRKRIP1, ZNF687, STARD10, SERTAD3, ZNF219, MIER2, SARS2, TNRC18, PIK3R2,
NR1H2, CTDSP1, SREBF1, ECSIT, ADISSP, CLCN7, SLC25A39, CEP170B, NUMA1, VPS9D1, SGSM2, NUDT16L1, ARVCF, STUB1, PLPPR2, NHERF2, CAPN15, ZC3H3, ZFTRAF1, UNC45A, RAI1, ZNHIT2, MLST8, RP11-514P8.6, ARHGEF16,
ABCA2, CSNK1G2, RUSF1, YDJC, PRR7, LRRC45, ATP13A1, GFER, CEP131, HES4, CLDN15, SHKBP1, GPR137, SH3GL1P3, TMEM259, NOXA1, GLI4, METTL26, TIGD5, MZT2B, GPAA1, TRMT2A, RING1, WDR18, ZDHHC12,
NUBP2, CUL7, C1orf159, PRRT3, DPP7, SCRN2, TEDC1, GIPC1, TCF25, UFSP1, CAPN10, PPFIA3, MAP2K2, GRK2, ATP13A2, PHPT1, SPOUT1, HIP1R, BFSP2, SPDEF, SSNA1, THEM6, DHPS, TRAPPC14, AAMP,
TSC2, PCYT2, HACL2, PRSS29P, DTX3, FAAH, E4F1, STK25, JOSD2, ZFPL1, ATG4B, RAVER1, KLC2, SLC75A1, FBP1, PYCR3, TLE2, ZBTB22, SLC38A10, FAM89B, MCRIP1, FCSK, ZNF786, ZNF574, AGRN
